Organism: Homo sapiens
Source: DSigDB
Evidence: PubChem bioassay activity

Targets (1):
- AHR (aryl hydrocarbon receptor): Potency 9.6885 uM; AhR Potency (uM) 13.6854 uM

Compound: BROMOPHOS-ETHYL
